microRNA set: positive regulation of cartilage development (GO:0061036)
Species: Homo sapiens
Database: miEAA, GO Annotations indirect mature

microRNAs (269):
hsa-miR-202-3p hsa-miR-4469 hsa-miR-362-3p hsa-miR-5196-3p hsa-miR-15a-5p hsa-miR-30b-3p hsa-miR-181a-5p hsa-miR-135a-5p hsa-miR-20b-5p hsa-miR-497-5p hsa-miR-5011-5p hsa-miR-4288 hsa-miR-1229-3p hsa-miR-302c-3p hsa-miR-125b-1-3p hsa-miR-4699-3p hsa-miR-9-3p hsa-miR-632 hsa-miR-6800-3p hsa-miR-130a-3p hsa-miR-3689c hsa-miR-7-5p hsa-miR-128-3p hsa-miR-892c-3p hsa-miR-762
hsa-miR-330-3p hsa-miR-939-5p hsa-miR-145-5p hsa-miR-526b-3p hsa-miR-4505 hsa-miR-424-5p hsa-miR-6805-3p hsa-miR-27b-3p hsa-miR-320b hsa-miR-1324 hsa-miR-192-5p hsa-miR-93-5p hsa-miR-4429 hsa-miR-1343-5p hsa-miR-524-5p hsa-miR-6792-3p hsa-miR-933 hsa-miR-101-5p hsa-miR-138-5p hsa-miR-208a-3p hsa-miR-6836-5p hsa-miR-194-5p hsa-let-7a-5p hsa-miR-4793-5p hsa-miR-4664-5p
hsa-miR-26b-5p hsa-miR-3924 hsa-miR-206 hsa-miR-5691 hsa-miR-4668-5p hsa-miR-452-5p hsa-miR-6759-5p hsa-miR-106a-5p hsa-miR-3194-3p hsa-miR-6736-3p hsa-miR-940 hsa-miR-32-5p hsa-miR-195-5p hsa-miR-132-3p hsa-miR-16-5p hsa-miR-1304-3p hsa-miR-1323 hsa-miR-4731-5p hsa-miR-302d-5p hsa-miR-555 hsa-miR-574-5p hsa-miR-3151-5p hsa-miR-515-5p hsa-miR-8085 hsa-miR-651-3p
hsa-miR-548c-3p hsa-miR-374a-3p hsa-let-7i-5p hsa-miR-6737-5p hsa-miR-1-3p hsa-miR-223-5p hsa-miR-4676-3p hsa-miR-5685 hsa-miR-101-3p hsa-miR-124-3p hsa-miR-548s hsa-miR-495-3p hsa-miR-608 hsa-miR-3615 hsa-miR-1343-3p hsa-miR-361-3p hsa-miR-548o-3p hsa-miR-320a-3p hsa-miR-4705 hsa-miR-4456 hsa-miR-181c-5p hsa-miR-6769a-5p hsa-miR-342-5p hsa-miR-5088-3p hsa-miR-338-5p
hsa-miR-199a-5p hsa-miR-4799-5p hsa-miR-450a-1-3p hsa-miR-6812-5p hsa-miR-6819-5p hsa-miR-4761-3p hsa-miR-92a-3p hsa-miR-153-3p hsa-miR-499a-5p hsa-miR-1269a hsa-miR-1247-5p hsa-miR-6731-5p hsa-miR-15b-5p hsa-miR-27a-3p hsa-miR-29b-3p hsa-miR-6733-5p hsa-miR-93-3p hsa-miR-4492 hsa-miR-6742-3p hsa-miR-3162-3p hsa-miR-6788-5p hsa-miR-1976 hsa-miR-4691-5p hsa-miR-106b-5p hsa-miR-4667-3p
hsa-miR-193a-3p hsa-miR-548n hsa-miR-6739-5p hsa-miR-4284 hsa-miR-6793-5p hsa-miR-5001-5p hsa-miR-6862-5p hsa-miR-6893-5p hsa-miR-6890-3p hsa-miR-185-3p hsa-miR-4468 hsa-miR-6747-5p hsa-miR-6808-5p hsa-miR-490-5p hsa-miR-6779-5p hsa-miR-4700-5p hsa-miR-6825-5p hsa-miR-106b-3p hsa-miR-6780a-5p hsa-miR-3910 hsa-miR-6789-5p hsa-miR-6132 hsa-miR-6824-5p hsa-miR-511-3p hsa-let-7b-5p
hsa-miR-452-3p hsa-miR-887-5p hsa-miR-505-3p hsa-miR-605-3p hsa-miR-302b-5p hsa-miR-6787-3p hsa-miR-140-5p hsa-miR-92a-2-5p hsa-miR-92b-3p hsa-miR-335-5p hsa-miR-1207-5p hsa-miR-329-3p hsa-miR-4783-5p hsa-miR-4287 hsa-miR-6873-5p hsa-miR-4489 hsa-miR-3609 hsa-miR-4463 hsa-miR-4253 hsa-miR-541-3p hsa-miR-6748-5p hsa-miR-1277-5p hsa-miR-20a-5p hsa-miR-4716-5p hsa-miR-3153
hsa-miR-6782-5p hsa-miR-6878-5p hsa-miR-4668-3p hsa-miR-155-5p hsa-miR-100-5p hsa-miR-1273h-5p hsa-miR-181b-5p hsa-miR-3529-3p hsa-miR-6763-5p hsa-miR-4763-3p hsa-miR-6778-3p hsa-miR-7155-5p hsa-miR-8089 hsa-miR-301b-3p hsa-miR-4263 hsa-miR-3122 hsa-miR-4685-3p hsa-miR-96-5p hsa-miR-4283 hsa-miR-135b-5p hsa-miR-548ah-5p hsa-miR-550b-3p hsa-miR-4690-3p hsa-miR-136-5p hsa-miR-4772-3p
hsa-miR-320c hsa-miR-100-3p hsa-miR-103a-2-5p hsa-miR-6849-3p hsa-miR-105-5p hsa-miR-6875-5p hsa-miR-1231 hsa-miR-592 hsa-miR-5193 hsa-miR-3148 hsa-miR-4498 hsa-miR-3150a-3p hsa-miR-6867-5p hsa-miR-4704-5p hsa-miR-6756-5p hsa-miR-6838-5p hsa-miR-3689a-3p hsa-miR-30c-1-3p hsa-miR-181d-5p hsa-miR-3913-5p hsa-miR-1306-5p hsa-miR-3926 hsa-miR-6513-5p hsa-miR-6884-3p hsa-miR-17-5p
hsa-miR-506-3p hsa-miR-21-5p hsa-miR-3166 hsa-miR-4693-5p hsa-miR-939-3p hsa-miR-6749-3p hsa-miR-6766-5p hsa-miR-562 hsa-miR-8485 hsa-miR-7845-5p hsa-miR-218-5p hsa-miR-3175 hsa-miR-320d hsa-miR-190a-3p hsa-miR-19b-3p hsa-miR-519d-3p hsa-miR-125b-5p hsa-miR-6783-3p hsa-miR-30c-2-3p hsa-miR-19a-3p hsa-miR-519e-5p hsa-miR-186-3p hsa-miR-4766-5p hsa-miR-129-5p hsa-miR-5580-3p
hsa-miR-6083 hsa-miR-654-5p hsa-miR-3145-3p hsa-miR-4278 hsa-miR-3714 hsa-miR-24-3p hsa-miR-22-3p hsa-miR-3126-5p hsa-miR-136-3p hsa-miR-576-5p hsa-miR-3689b-3p hsa-miR-4651 hsa-miR-6769b-5p hsa-miR-3908 hsa-miR-1470 hsa-miR-5787 hsa-miR-4667-5p hsa-miR-215-5p hsa-miR-6852-5p
